Organism: Homo sapiens
Source: Harmonizome dataset HMDB Metabolites of Enzymes
Set type: metabolite
Association: protein-metabolite associations by manual literature curation
Measurement: association by literature curation

Genes (34):
SLC27A1, PLB1, MOGAT2, CES1, PNPLA4, PNLIPRP2, PNLIP, CEL, CETP, LIPG, CPT1A, MTTP, APOA1, DGAT2, CD36, CPT1B, APOA4, APOB, LPL, APOC3, APOA5, LIPA, PNLIPRP1, MGLL, LIPE,
P4HB, CPT2, DGAT1, APOE, LIPC, LIPF, MOGAT1, PNPLA3, MOGAT3

Gene set: TG(18:3(6Z,9Z,12Z)/18:3(9Z,12Z,15Z)/22:4(7Z,10Z,13Z,16Z))
Link: http://www.hmdb.ca/metabolites/HMDB53172
